# PMC10778733__F3

Organism: Homo sapiens
Source: Harmonizome dataset PFOCR Pathway Figure Associations 2024
Set type: pathway
Association: protein-pathway associations extracted from figures in published literature
Measurement: association by literature curation

Visualization of CAC-related genes and their functional cross-talks (Pathway Figure Optical Character Recognition, )

Genes (46):
NLRP3 AREG TLR4 HNRNPU TOLLIP RELA SORT1 SIRT1 MAP3K14 GNAS TP53 PLAT SELPLG EIF2AK3 ADRB2 NGFR NOS2 SLC5A1 CAPNS1 SERPINE1 ANKRD11 TNF IGFBP3 GSK3B NTF3
HDAC3 VTN MYLK MMP9 SNCA SELP IKBKG LTBP1 PLG PPARG QPCT CHUK CCR2 BIRC3 NFKB1 CAPN1 NR3C1 STAT3 ORM1 IKBKB ACE

Study: PMC10778733
Link: https://pfocr.wikipathways.org/figures/PMC10778733__F3.html
